Junb (jun B proto-oncogene, AP-1 transcription factor subunit) (part 1 of 4)
Mus musculus, UniBind robust binding sites

Method: ChIP-seq peaks with a well-placed motif match, within 1000 bases of a transcription start site; from most of the collection's experiments

Genes with a site, most supported first (11265):
S100a3 Gm54420 ENSMUSG00000087049 ENSMUSG00000108574 Specc1 Slfn10 Spag9 Rbm25 Gm49173 Vim Dhrs9 Morrbid Gm37170 Gm10160 Mical1 ENSMUSG00000054027 Slc17a8 Nme1 Nme1-nme2 ENSMUSG00000053499 Elmo1 Gm47586 ENSMUSG00000114554 Gm26660 Kbtbd7
ENSMUSG00000098308 Enthd1 D16Ertd472e Socs5 Crem Rmc1 Ptpa ENSMUSG00000108210 Lmna Eif4e Mir1956 Stk40 Emp1 Emp3 Gm44851 Tnfaip3 ENSMUSG00000097742 Gm48851 Rtn4 Nr1d1 Gm39473 Mideas Gm49392 Ctla2b Wdfy2
Mir8098 ENSMUSG00000114446 ENSMUSG00000114980 ENSMUSG00000085705 Ticam1 ENSMUSG00000076229 ENSMUSG00000117754 Pip5kl1 ENSMUSG00000075405 Srxn1 Gbp3 Gm49891 Gm43717 Klra2 Isg20 ENSMUSG00000110015 Gm45640 Lrrfip2 Ptp4a1 Sh3bp4 Ppp1r15b Gm26616 Rnasel Fcrlb Slc35e4
ENSMUSG00000070354 Evi2a H3f3b Ubald2 Lgals8 Ankrd55 ENSMUSG00000114618 ENSMUSG00000116946 1600002D24Rik Nfkbie Rhoq Slc25a45 A430093F15Rik Uckl1 Col15a1 ENSMUSG00000083735 Rps15a-ps5 ENSMUSG00000081282 ENSMUSG00000106127 Tes Lncpint Capg H1f8 Gm14377 Fhip1b
Cln3 Apobr Gm47271 Ppm1m Il18rap Gm29358 Or10aa1 Gm38358 Jmjd1c Sbno2 Gm32468 Nlrp3 Cd68 Nlrp1b Recql5 Sap30bp Gtf2a1 ENSMUSG00000102151 Elf1 Gm20957 2310043O21Rik Slc45a4 Cela1 Synj2 Agpat4
ENSMUSG00000089849 Wdr36 Arl14ep Atp8b4 Src Gm14221 ENSMUSG00000088016 Abcb8 Tbc1d14 Gm15473 Arl6ip5 H2aj ENSMUSG00000105415 Opa3 Ubxn4 Cfap126 Slamf7 Cnih4 Cnksr3 ENSMUSG00000112623 Mfsd12 Gm4065 Ddit3 ENSMUSG00000092384 LOC139637967
Plek ENSMUSG00000093006 Slfn2 Zfp652 Sos2 Flvcr2 Ighv1-47 Mctp1 Tnpo1 ENSMUSG00000114352 Fbxo4 Trib1 Gm19510 Plec Lpp Gm49723 Zfp948 Prss22 Gm36199 ENSMUSG00000117575 Kat2b Myl12a Gm49909 ENSMUSG00000117414 Mapre2
Tubb6 Gm50345 C730002L08Rik Cacul1 Traf1 Cytip Rbms1 Tank Alkbh3os1 Prr5l Trim69 Fam110a Gbp2 Wasf2 Gm24524 Gm15409 ENSMUSG00000108207 Ndufa5 Asb15 Irf5 Gpnmb Creb5 Capns1 Fxyd5 Itgax
Glg1 Osgin1 Cdt1 Dennd1b Gm37045 Gm9687 Ifi203 D730003I15Rik 1110002J07Rik Gm26576 ENSMUSG00000112619 ENSMUSG00000086499 Ap1b1 Gm12273 Zfp287 ENSMUSG00000064856 Ankrd40 ENSMUSG00000113745 Gm47196 Ighv1-58 Arhgap22 Gm11146 Runx1 Prss30 Mocos
Mir6361 Smim3 Synpo ENSMUSG00000118047 ENSMUSG00000092655 Fam107b Gm13481 Sestd1 Ypel4 ENSMUSG00000085129 ENSMUSG00000083436 Mir3092 Slc39a1 Gm43121 Gm40182 ENSMUSG00000085027 Atosb Focad Map7d1 Fosl2 Cxcl10 Zkscan1 Stmp1 Isy1 Gm16556
C3ar1 Kcnn4 Tspan4 Gm45555 Zfp869 Nup93 Matcap1 ENSMUSG00000110611 ENSMUSG00000052143 Atosa Mpp4 Gm37982 Ifi204 Gm37033 Mir6904 Gm37542 Gm37800 Arhgap18 Gm48065 Ascc3 Aftph Havcr2 Zkscan6 Polr2a Ksr1
Rffl Gm11541 Amz2 Rhoj Gm47943 Tbce Gm48017 Naa35 Gm41043 Gm48300 Il3ra Mrpl52 Gm49293 Gm8705 Ptk2 Gm49066 Slc38a1 D930007P13Rik Zfp945 Pim1 Gm17133 Gm50020 Nars1 Gm22567 Smarca2
Sgms1 Sfxn3 Sfr1 Wipf1 Gm14321 ENSMUSG00000036381 P2ry12 Il6ra Gm42809 Snx27 ENSMUSG00000104973 Gm9408 Pde4b Dynlt4 Btbd19 Fblim1 Camta1 Klhl21 Gm9768 Srpk2 5830416I19Rik ENSMUSG00000105826 Gm43661 Sbds Tyw1
Zc3hav1 Trbv1 Gm38276 Zyx ENSMUSG00000088832 Sh2d6 Gm44659 Pvr ENSMUSG00000090075 Slco2b1 Gm21984 Rnh1 Tnfrsf23 Gm29243 Usp38 Zswim4 Slc12a4 Ap1g1 Mir1957b Casp1 Gm48127 Tcf12 Pccb Parp3 Uba7
Gm14846 F8 ENSMUSG00000086836 Cops8 Gm28199 ENSMUSG00000100247 Serpinb8 ENSMUSG00000099959 ENSMUSG00000102363 Mndal Stx11 Matk Gm48195 Bltp3b ENSMUSG00000112082 Tbc1d15 ENSMUSG00000112711 Cdk4 Myl6b Upp1 Trpv2 Kcnab3 Myo18a Pecam1 Milr1
Atxn7l1 Ifrd1 Hif1a Cinp Tecpr2 Gm47507 Gm48703 Glrx 9330111N05Rik Gm4211 Wdfy4 Zfp219 Gm49086 ENSMUSG00000100162 Gm37820 ENSMUSG00000114621 Nudt18 Gm30246 Micall1 Pced1b Vdr Tuba1c ENSMUSG00000116582 Hmga1 Gm49774
Brd2 Gm50336 Mdc1 Cd14 Tmco6 ENSMUSG00000088804 Slc3a2 Slc15a3 ENSMUSG00000118027 Gcnt1 D930032P07Rik Jak2 ENSMUSG00000097636 4930447M23Rik Tor4a Bbs5 Gm13686 Slc39a13 ENSMUSG00000086637 Prnp Prn ENSMUSG00000092849 Tpd52 Pik3ca ENSMUSG00000087902
Gm25199 Dbt Mcub Dapp1 Mast2 Macf1 Gm13645 ENSMUSG00000106269 Gm43611 Gm43020 Gm40304 Tmem33 Gm40314 Gpat3 ENSMUSG00000087611 Wdfy3 ENSMUSG00000106492 Chek2 Hscb Ywhag Pomp Tmem43 Chchd4 Gm5112 Ercc1
Plaur Zfp790 Plekha4 Ppp1r15a ENSMUSG00000003271 ENSMUSG00000109602 Cyfip1 Gm45614 Nap1l4 Gtf2e2 ENSMUSG00000110178 Psd3 Adcy7 Adgrg1 Ist1 Pdcd7 Tlr9 Csrnp1 Tfe3 Pbdc1 Gla Hnrnph2 Gm15261 Snord89 Il1r1
Aox1 Cab39 Ugt1a7c Macir Ikbke Gm37954 Gm37552 Gm37731 Atf6 ENSMUSG00000053925 Drc8 ENSMUSG00000102234 Atf3 Gm32250 ENSMUSG00000097107 Psap Dnajc12 Ado Dnmt3l Fzr1 Gm47073 Ric8b Gm34983 Gm33677 ENSMUSG00000112716
Sertad2 Map2k3os Zswim7 Ttc19 ENSMUSG00000087120 Kctd11 Mir6924 Scimp Xaf1 Evi2b Ccl4 Rara Gm11714 Cd300lb Trim80 Mfsd11 Srsf2 Dnmt3aos 5033421B08Rik Gm7008 Wdr89 Zfp36l1 ENSMUSG00000113361 Tmem179 Ippk
ENSMUSG00000021557 Zfp367 Gm807 Gm47851 3830408C21Rik Pde4d Plpp1 Parp8 Oxsm Gm47794 Gm18811 Lgals3 Gm49256 Spata13 Arl11 Ipo5 Gm5475 Litaf Pcyt1a Heg1 Gm9968 Gtpbp8 ENSMUSG00000102101 Cldnd1 Hspa13
Gm49704 Gm21926 Spsb3 Nubp2 Dusp1 Dhx16 Ppp1r11 Sema6b Bin1 Cep120 Lpxn 2410080I02Rik Frat2 ENSMUSG00000118369 Ccdc186 Csf2ra Gm23691 Gm37520 Zeb2 Zeb2os Gm13778 Gm10801 Cd44 Emc7 Epb41l1
Blcap Ralgapb ENSMUSG00000102715 Gba1 Mcl1 Lrif1 Gm43351 ENSMUSG00000106439 Sdcbp Slc25a51 Tmco4 Capzb Nadk Plekhn1 Gm43184 C030018K13Rik Tmem156 Cox18 Wsb2 Hcar2 Rabgef1 Tnip3 ENSMUSG00000093162 Zfp248 Gm44182
Lair1 Gm44698 ENSMUSG00000109467 Klk1b11 Gm45135 Gm44861 Gm44507 ENSMUSG00000110301 Rhog Trim30c Xylt1 Lsp1 Dhcr7 Arrdc2 Arhgap10 ENSMUSG00000097882 N4bp1 Zfp1 Mmp13 St3gal4 Parp16 Eef1a1 Slc17a5 Nmnat3 Qars1
Shisa5 Trex1 Ptpn23 ENSMUSG00000111639 Cfp Fundc2 Gm1720 Tlr7 Adhfe1 Gm28095 Ly96 Lmbrd1 Coq10b Pid1 Gm28100 ENSMUSG00000101662 Gm37368 ENSMUSG00000097113 Gm26979 Ptgs2os2 Gm37648 Cenpl Dars2 Gm37856 Ifi211
Capn2 Rab3gap2 Gm47693 Arid5b Zwint Cirbp Gm16104 Gm4799 Bpifc Gm17745 Gm48521 Gns Tbk1 Ewsr1 Rhbdd3 Xbp1 Gm12094 Uqcrq Rapgef6 Slc36a2 Srebf1 Per1 Mir3971 Dusp14 Mtmr4
Zfp652os Sphk1 Usp36 Mafg Pnpla8 Gm47096 Tmem229b Kcnk10 Atp5mj Ncapg2 D430020J02Rik Gm28155 4930447K03Rik Rnf44 Cast Homer1 Sfmbt1 Ankrd28 Glud1 Shld2 Ap5m1 Exoc5 Tinf2 Gm49067 Phf11b
Gm49200 Gm34643 Atf4 Mrtfa 4930483J18Rik Rapgef3 Med15 Itgb5 Slc49a4 ENSMUSG00000116927 3300005D01Rik Ezr Riok2 Gm53028 9330136K24Rik Gm20493 Flot1 Plin3 Ypel5 Galm Srp19 Arap3 Gm31019 Nedd4l Tcf4
F830208F22Rik Zfp516 Yif1a Gm50151 Cd5 Stx3 Zfp91 Gm44505 Fas Scd4 Stam Stamos Fut7 Paxx Adamts13 ENSMUSG00000075416 ENSMUSG00000098566 Gm13467 Gm13470 Tnfaip6 D330050G23Rik Plagl2 Oser1 ENSMUSG00000099632 Slc9a8
Zfp64 ENSMUSG00000084033 Ca13 ENSMUSG00000103620 Fcrl1 Gm43554 Gm43066 Vav3 Dph5 A930005H10Rik Gm24728 Dpy19l4 Dnajb5 Ttc39a Ttc39aos1 Cmpk1 ENSMUSG00000095676 ENSMUSG00000073753 ENSMUSG00000077323 Gm28872 Sesn2 Tnfrsf1b Acot7 Hgf Il6
Rbks Babam2 Acox3 Lin54 ENSMUSG00000088742 Galnt9 Bicdl1 Gm14508 Oas3 Gm43069 AI480526 4932422M17Rik Asl Ccl24 ENSMUSG00000087647 Cav2 St7 Fam3c 2210408F21Rik 1600020E01Rik Gm44204 Rad18 Vgll4 Pex5 H4c16
Gm43969 Ssc5d C5ar2 Gm16184 Sertad1 Pld3 2310022A10Rik Zfp36 Furin Gm44995 Acer3 Trim12a Gm15133 Tlcd3b Sec23ip Ptpre Bet1l Ric8a Gm45785 Cd151 Tnfsf13b ENSMUSG00000049476 Gm30329 Gm8077 Elmod2
Mlkl Gm38379 Mir7687 Rpl13 ENSMUSG00000110498 Cdkn2d Gramd1b Hspa8 Bco2 Il18 Arid3b ENSMUSG00000095738 Aqp9 Gm38111 Gm29164 Gm29395 ENSMUSG00000100522 Wdr45 Gm45208 Acsl4 Tcea1 1700066B17Rik Myo1b Raph1 ENSMUSG00000093843
Ptprn 9930111H07Rik Lrrfip1 Otos Pdcd1 Pam Vps4b Rassf5 Ptgs2 Ptgs2os Stx6 Prdx6 Gm37904 Cd244a Tagln2 Ifi207 Opn3 Chml Akt3 Vash2 Ahi1 ENSMUSG00000112766 Gm32255 Cstb Atp5f1d
Zbtb7a Glt8d2 Tmcc3 Rab21 ENSMUSG00000112301 Tspan8 Mdm2 Gm48591 Mmp19 Dock2 Irgm1 Slc36a1os Ccl12 Mrm1 Snf8 Cdk12 Acly Taco1 ENSMUSG00000085255 ENSMUSG00000045065 Septin9 Cyth1 9130015A21Rik Prorp Ppm1a
Psen1 Gtpbp4 Stard3nl Gm42683 Gm22013 BC005537 Fgd3 Zfp493 Pdcd6 Gm5086 ENSMUSG00000114775 Sh3bp5 Ktn1 Lcp1 ENSMUSG00000115715 ENSMUSG00000115230 Efr3a Eif3d Rangap1 Rtp4 Samsn1 Gm2349 Zfp983 ENSMUSG00000117070 Gm16181
H2-D1 Cnpy3 Trem2 Ebi3 Yju2 Gm16712 Gm31645 Gm1976 Poli Rin1 Rela Gm25855 ENSMUSG00000108414 Cd274 ENSMUSG00000114443 Gm29946 Lipn Ifit3b Sorbs1 Cutc Cox15 Nfkb2 4833438C02Rik Nt5c2 Add3
Celf2 Notch1 Snhg7os Gm13393 Gm13556 Gm25081 Gm13474 Dgkz Tmem87b Ap5s1 Cst7 Eif6 Gm16098 Manbal Zmynd8 ENSMUSG00000087684 Mbnl1 Trim2 Cd1d1 Psmb4 Csde1 Gm43070 Csf1 F3 Gm43823
Gm42994 Ufl1 Ccdc107 Rmrp Ccdc180 Txn1 ENSMUSG00000073843 Slc31a2 Gm12609 Psmb2 Rcc1 4930455G09Rik ENSMUSG00000084807 Gm43215 Dnajb6 ENSMUSG00000053121 Cgref1 Gm43660 Gm42569 Gm33370 Gm33100 Antxr2 Gm42759 Aff1 Gbp9
Arpc3 Ing3 Mir129-1 Ahcyl2 Akr1b8 Tmem140 ENSMUSG00000108264 Rab43 ENSMUSG00000108185 Bhlhe40 0610040F04Rik Hrh1 ENSMUSG00000107946 ENSMUSG00000082691 Leng8 D030047H15Rik Apoe Rps19 Actn4 Lin37 Gm12758 ENSMUSG00000086526 Cd33 Rpl18 Mef2a
Efl1 Saxo2 Gm45220 Gm44633 Gm33882 Gm23100 ENSMUSG00000108760 Gm14376 ENSMUSG00000085573 Mcf2l Letm2 ENSMUSG00000043794 Msr1 Cyp4v3 Clcn3 Il12rb1 Ocel1 Herpud1 Gm15890 Txnl4b Dhx38 Wdr59 Casp4 Mmp12 Gm17571
Dnmt1 S1pr2 Gm48796 Srpra Foxred1 Ccdc15 4930546K05Rik Dixdc1 Fdxacb1 Cfap68 Lrrc49 ENSMUSG00000095956 Snapc5 Anxa2 Plscr1 Rrp9 Naa80 Pdcd6ip Tgfbr2 Rpsa F8a Mir223hg Sh3kbp1 Pcmtd1 Actr1b
Gm20257 Cflar Xrcc5 Slc11a1 ENSMUSG00000088371 Tiprl Fcgr2b Fcgr4 Mpz Sdhc Tmem63a Ppp2r5a ENSMUSG00000094131 ENSMUSG00000111171 Smpdl3a ENSMUSG00000112267 Trpm2 Midn Timm13 Gadd45b Dapk3 ENSMUSG00000053603 Gm40723 Glipr1 Ublcp1
Fnip1 G3bp1 Ndel1 Cluh Gm28180 Mir22hg Nf1 Psmd11 ENSMUSG00000084666 Spop Gm11537 Tmc6 ENSMUSG00000112865 Mir1938 Trmt5 Slc38a6 Gm48405 Gm48248 5033406O09Rik Adss1 Esyt2 Gm48079 Gm35413 H4c1 ENSMUSG00000114732
B230219D22Rik Tut7 ENSMUSG00000114354 Ctla2a Gm49391 Gm35215 Mast4 Ncoa4 Ddhd1 Mir5131 ENSMUSG00000082475 Ipo4 Dok2 Gm49001 Gm34589 Dock9 Zfp622 Klf10 Gm49077 ENSMUSG00000116289 Dgat1 Pim3 4930578M01Rik Soat2 Cbx5
Hnrnpa1 ENSMUSG00000093897 ENSMUSG00000098652 Sdf2l1 P2rx6 Lrrc74b B3gnt5 Senp2 Mir28a Hspbap1 Hcls1 Gm49226 Synj1 Gm49626 Sft2d1 4930506C21Rik Gm49987 Elob Atp6v0e Neu1 Gtf2h4 Tnfsf14 Ttc7 4833418N02Rik ENSMUSG00000117573
Sil1 Gm50149 Csnk1g3 Oacyl Chka Ndufs8 Gm31166 Malat1 Rps6ka4 ENSMUSG00000118330 Ms4a12 ENSMUSG00000100529 Ms4a6d Mrpl16 Gda ENSMUSG00000117964 Erlin1 ENSMUSG00000092966 Itprip Il15ra Dab2ip Fastkd1 Itga4 Gm13780 Alkbh3
Arhgap11a Gm29010 Gm14052 Gm14224 Ctsa Neurl2 A530013C23Rik Il7 ENSMUSG00000088004 Hspa4l Slc7a11 Naa15 Tiparp 4931440P22Rik Tmem154 Cd1d2 Arhgef2 ENSMUSG00000093390 Gm43714 S100a4 S100a6 Ecm1 Gm15986 Hipk1 Ptpn22
ENSMUSG00000084760 ENSMUSG00000105355 ENSMUSG00000104835 Sec24d Camk2d Gm43010 Gm43724 Gne Stra6l Trmo Tmem38b Jun Tut4 Nrdc Spata6 Gm12951 Laptm5 Smpdl3b Syf2 Cdc42 Rcc2 4930515B02Rik Rpl22 ENSMUSG00000090057 Kcnab2
Abhd1 Sh3bp2 Jakmip1 Smim14 Gm43552 ENSMUSG00000107195 Ankrd17 Gm19619 Nup54 Gm42602 Gm42601 Nudt9 Gm43545 Spp1 Btbd8 Gltp Pop5 Tmem116 P2rx4 Camkk2 Gm43684 Lat2 ENSMUSG00000072573 Pilrb2 Zscan21
Zfand2a Gm42424 Mafk Pdap1 Bud31 Zfp655 D5Ertd605e Gm42852 Hilpda Garin1b Cnot4 Tbxas1 Gm38294 Gm25283 ENSMUSG00000099068 Herc6 Hpgds Gadd45a E230016M11Rik Retsat Elmod3 Cct7 ENSMUSG00000108120 H1f10 Gm5577
ENSMUSG00000106591 Eogt Uba3 Gm44045 Ferry3 Clec12a Clec7a Gabarapl1 ENSMUSG00000097675 Dusp16 ENSMUSG00000085658 Amn1 Sbk3 Zfp954 Selenow Dmpk Supt5 Cox7a1 Hcst ENSMUSG00000109203 Rlbp1 Zfp710 Rab30 ENSMUSG00000074024 Arrb1
P2ry6 ENSMUSG00000110195 ENSMUSG00000052749 Coq7 Bag3 Ifitm6 Tpcn2 Plat Fgf20 Micu3 Mir7666 Zfp868 Myo9b Haus8 ENSMUSG00000093276 Dpep2 Afg3l1 Tomm20 Mrpl4 Gm16164 Herpud2 Gm29642 Septin7 Chek1 Phldb1
4930550C14Rik Neil1 Fem1b Rab8b Cgas Tpbg Bcl2a1d Gm37560 Gm17944 Iqcf1 Rhoa Tcta Gm47097 Was Timp1 Tsc22d3 Eif1ax Snhg6 Eya1 Tsga10 ENSMUSG00000099576 ENSMUSG00000103030 Cd28 Dock10 Gigyf2
Atg16l1 Gm28404 Ctse Niban1 C230024C17Rik Gm24988 Rc3h1 Tnfsf4 Mgst3 Pea15a Gm7804 Slamf8 Ifi206 ENSMUSG00000101746 Utrn Sgk1 Snx3 Gm48671 Ptbp1 E130317F20Rik Fam174c ENSMUSG00000090230 Txnrd1 Gm38560 ENSMUSG00000111981
Dusp6 Rap1b R3hdm2 Stac3 Lrp1 Rnf41 Cd63 Peli1 ENSMUSG00000093168 Gm12092 ENSMUSG00000085772 Kcnip1 Or2v1 9930111J21Rik2 Gm12195 Trappc2b Slc22a4 Snord49b Snord49a 2410006H16Rik Pik3r6 Rpl26 Borcs6 Nlrp1a Ccl7
Ccl3 Wfdc17 Cltc Mir142b Mir142 Ormdl3 Gm12359 Casc3 Vps25 Gosr2 C130046K22Rik Fam20a Nat9 Socs3 Dtnb Laptm4a Lrrc72 Stxbp6 Nfkbia Klhdc2 ENSMUSG00000099250 ENSMUSG00000105145 ENSMUSG00000105398 Syne2 Rab15
Gm3791 Gm47817 Gm48381 ENSMUSG00000097081 ENSMUSG00000097009 Inhba Sugct Aoah H3c1 Gm11382 Gm47065 ENSMUSG00000114665 ENSMUSG00000114800 Cage1 Ninj1 Isca1 ENSMUSG00000089875 Ptch1 Adgrv1 Gm48575 2310020H05Rik Gm18945 Pdhb Ndst2 Dusp13b
Dph3 Oxnad1 Psmc6 Gm49004 Gm49307 Trav6n-6 Mdp1 Mir6539 Chmp7 Gm4240 4930431P22Rik Rgcc Mir5130 Kctd12 Cldn10 ENSMUSG00000088749 Tars1 ENSMUSG00000115641 Dap Gm49254 Gm37947 Tg Sla Gpt Maff
Ccdc134 Srebf2 Tspo ENSMUSG00000095635 Gm25805 Gspt1 Mir1945 Abcc1 A930003A15Rik ENSMUSG00000099233 Gm49598 Map3k13 1300002E11Rik Ppp1r2 Dlg1 Naa50 Gm15591 Btg3 Map3k4 4732491K20Rik Acat3 Msrb1 Nme3 Ilrun Snrpc
Mapk14 Pdxk-ps Brd4 Snord52 Hspa1l Hspa1a H2-Q4 ENSMUSG00000079505 Rab5a Uhrf1 Dennd1c C3 Fer Fez2 Fam53c ENSMUSG00000065145 Tnfaip8 Csnk1a1 Txnl1 Tcirg1 A930001C03Rik Efemp2 Ms4a1 Ms4a7 Patl1
Fam111a Gm50173 Arhgap19 Pi4k2a Nolc1 Dclre1c ENSMUSG00000087485 ENSMUSG00000080801 Il1rn Psd4 C8g Fbxw5 Ralgds Rapgef1 Gm10800 Ino80 Zfp106 Cops2 Galk2 ENSMUSG00000103532 Gm25703 Pcna ENSMUSG00000087377 Xrn2 Gm14120
Asxl1 2500004C02Rik Mmp24os1 ENSMUSG00000074629 Ppp1r16b Ttpal Acot8 Zswim3 Zswim1 Eya2 Ube2v1 Mrgbp Zbtb10 Fabp4 Ankrd50 Gm30292 Map9 1700113A16Rik Smg5 Shc1 Gm24608 Mir7669 S100a11 Otud7b H4c14
Gm38227 Gm15471 Or11i1 Ampd2 Gm4861 Bcl10 Dnajb4 Atp6v0d2 ENSMUSG00000082649 Akirin2 Prpf4 Cdc26 0610043K17Rik Orc1 Prpf38a Stil Hmgcl Plekhm2 Fbxo6 Gm42660 Hycc1 Gm43386 ENSMUSG00000085099 AI839979 Dthd1
Gm43628 ENSMUSG00000106768 Bmp2k Gm9484 Gm42793 Lrrc8b ENSMUSG00000085713 Selplg Naa25 Abhd11 Orai2 Pilrb1 Wipi2 ENSMUSG00000107098 Pot1a Zfp775 Cycs 5430402O13Rik Paip2b ENSMUSG00000097693 1810044D09Rik Foxp1 ENSMUSG00000088699 Gpr162 2310001H17Rik
Olr1 Klrk1 Gm43982 Bcl2l14 Ptpro ENSMUSG00000072677 Sox5os3 Irag2 Tmem238 Zfp180 Irgq Lgals7 Klk9 ENSMUSG00000108427 Gm26729 Polg ENSMUSG00000108599 Rccd1 Fes Gm39043 ENSMUSG00000109341 Picalm 2310010J17Rik Pold3 Stard10
Or51r1 Trim30a Tmem41b Pdzd9 ENSMUSG00000108935 Nupr1 Aldoa Cdipt Cdiptos Mvp Stx4a Itgam ENSMUSG00000108596 Inpp5a Snapc2 Adam3 Gm45411 Plpbp ENSMUSG00000091154 Sap30 2500002B13Rik Slc18a1 Gatad2a Jund ENSMUSG00000080058
Ptger1 Rad23a Itfg1 Phkb Gm7418 Nae1 Ca7 A330074K22Rik Gse1 Gm15775 Ppan Gm27201 Usp2 Gm26306 Nxpe1-ps Prmt2ip Clk3 Hexa Gm17749 Cish Rassf1 Gpx1 Arih2 Slc26a6 Prss50
Ccr1 Rpgr Uba1 ENSMUSG00000105367 Ikbkg Il2rg ENSMUSG00000092463 Gm14848 Pgk1 P2ry10b Gm8199 Zfp451 Tpp2 Ercc5 Stradb Trak2 Als2 Cdk15 ENSMUSG00000088973 Bard1 Dnajb2 Gm38062 Slc16a14 Gm15372 Dtymk
Phlpp1 Gm20753 Mir3473f Gm37772 Yod1 Slc45a3 Gm29103 Btg2 Klhl12 Gm37935 Ncf2 Suco Vamp4 Sh2d1b1 Gm10522 Mir7683 Ifi209 Ifi205 Cox20 ENSMUSG00000086350 ENSMUSG00000081214 Gm37223 ENSMUSG00000097261 Gm37074 A130010J15Rik
Gm24726 Fbxo30 Ltv1 ENSMUSG00000097705 Tbpl1 ENSMUSG00000046463 Slc60a2b ENSMUSG00000097890 Micu1 Tbata Itgb2 Krtap12-21 Trappc10 Pdxk Hacl2 Atp8b3 Arl1 Gm4925 Gm47669 ENSMUSG00000094523 Btg1 Tmbim4 Lemd3 Gm35865 Ppm1h
Inhbe Pan2 Myl6 Tmem198b Ddx56 Gm11998 Spred2 ENSMUSG00000045877 Ube2b Gm12204 Csf2 Tnip1 Or2b11 Top3a Smcr8 Dhrs7b Ctc1 Acadvl ENSMUSG00000109715 Myo1c Nek8 Tlcd1 Nos2 Rab11fip4os1 ENSMUSG00000109297
Ccl2 Slfn3 Ccl5 E230016K23Rik Trim25 Atp5mc1 Cwc25 Snora21 Rpl23 Eif1 Limd2 Mir6932 Kcnj2 Cd300ld Cd300ld3 Grb2 Gm11774 Rsad2 Dus4l Hbp1 Sypl1 4933406C10Rik ENSMUSG00000113792 Daam1 Snapc1
Pals1 Gm17194 ENSMUSG00000113776 Ttll5 Erg28 Vipas39 Vrk1 Eif5 Rapgef5 Itgb8 Wdr37 A530046M15Rik Gm18131 ENSMUSG00000113440 H4c3 Serpinb9 Nqo2 Tubb2a Gm47711 Gcnt2 Hk3 Gm47602 Zfp87 Gm26965 Lhfpl2
F2rl2 Comtd1 A430057M04Rik Slmap Selenok Pbrm1 Gm49029 Ghitm Gm15765 Fbxo34 Gm37194 Gm30214 ENSMUSG00000090881 Phf11a Sacs Gm5464 Lpar6 Htr2a Sugt1 Scel Rap2a ENSMUSG00000087221 Gm49095 Spef2 ENSMUSG00000115161
Il2rb Cyth4 Eif3l Pla2g6 Xrcc6 Desi1 Snu13 5031439G07Rik Cox14 Atf1 Tmt1a I730030J21Rik Krt86 Ubald1 Fgd4 Ube2l3 Gm49582 AU015336 ENSMUSG00000116617 Tnk2 Cox17 ENSMUSG00000095464 Gm49735 Cd200r4 Nfkbiz
Rpl24 Gm28037 Mir155 Il10rb A930006K02Rik Gm49625 Rcan1 Gm48978 Atp6v0c Gm50275 ENSMUSG00000087693 Trp53cor1 ENSMUSG00000092415 ENSMUSG00000096022 Ddx39b Gm22589 ENSMUSG00000092219 ENSMUSG00000092240 Polr1has Polr1h Cenpq Mmut Gtf2f1 ENSMUSG00000109739 Adgre1
Rab12 Wdr43 Nlrc4 Cebpz Ndufaf7 Gemin6 Gm19689 ENSMUSG00000117361 ENSMUSG00000117582 Zeb1 ENSMUSG00000063087 ENSMUSG00000103138 Ttc39c Map3k2 Gm33732 Pdgfrb Rnmt Mims1 Ctdp1 Fosl1 ENSMUSG00000098462 Arl2 Rtn3 Ms4a4c Klf9
Rnls Tctn3 Entpd1 Frmd4a 8030442B05Rik Pfkfb3 Slc2a6 AA645442 Slc25a25 Gm37169 Phf19 Gm13448 Qtman ENSMUSG00000109667 Gm22606 Dnajc10 Gm13684 Calcrl Spi1 Iftap Commd9 Fmn1 ENSMUSG00000085448 Srp14 Bmf
Chp1 Exd1 Mapkbp1 Eif3j1 ENSMUSG00000104603 Shc4 Usp8 Il1b Gpcpd1 Tmx4 Gm11759 Sdcbp2 Tox2 Mmp9 Gm11461 Slco4a1 Helz2 Dclk1 Gm38326 Gm3513 Gask1b ENSMUSG00000102191 S100a2 Rfx5 Psmd4
ENSMUSG00000093507 2010016I18Rik Ahcyl1 Gstm1 Gm43097 ENSMUSG00000105371 Sass6 Trmt13 Larp7 Zgrf1 Gm22322 Ube2d3 4930539J05Rik Slc39a8 Lamtor3 Gm43689 4930555A03Rik Gem Osgin2 Usp45 Aco1 ENSMUSG00000080850 ENSMUSG00000081504 Slc31a1 Fkbp15
Rnf183 Itgb3bp Prdx1 Cap1 Ago3 Clspn ENSMUSG00000087575 Epb41 Ptafr Clic4 Gm13006 Pla2g2e Hspb7 Ddi2 Tnfrsf9 Galnt11 Cenpa Eif2b4 Snx17 Gm42507 Cpeb2 Rhoh Ccng2 Cops4 ENSMUSG00000087786
Tmed5 Rplp0 Scarb1 Styxl1 Mdh2 Gm43495 Tnrc18 Gm43378 Uspl1 Mm2pr Ube2h 1700095J07Rik 8030453O22Rik Tax1bp1 Gm43966 Gm44202 Gm17034 Tet3 Hnrnpf ENSMUSG00000108125 Clec4e ENSMUSG00000107600 C1s1 Mlf2 4930417O13Rik
Gprc5a Aebp2 Gm15931 Napa Bbc3 Snrpa Actmap Akt2 Gm26810 Zbtb32 Scn1b Etfb Etfbl Klk1b12-ps ENSMUSG00000076036 Gm45628 Gas2 Abhd2 ENSMUSG00000108387 Ctsc Hikeshi Gm45222 Mrpl48 Pgap2 Ampd3
Ypel3 ENSMUSG00000055323 Gm44850 Acadsb Ikzf5 Fam53b Lrrc27 Stk32c Gm45328 Rpl21-ps13 Taldo1 Adam9 ENSMUSG00000087981 Ubxn8 Rbpms Irf2 Gm32568 Ndufa13 Tssk6 Yjefn3 Nr2c2ap Kxd1 Tmem38a Smim7 Gm45449
Snx20 Nod2 Gm45774 ENSMUSG00000097812 Snai3 Tcf25 Gm10720 Mir101c Kbtbd3 Aasdhppt Birc2 Sesn3 Chordc1 Ilf3 Swsap1 Acp5 Fli1 Vwa5a Or8g2 Nlrx1 Hinfp Slc37a4 Jaml Pafah1b2 Rexo2
Mir34b Mir34c Pou2af1 Gm47957 Ddx10 Map2k1 C78334 Gm7364 Tex264 Dcaf1 Glb1 Tmppe Ss18l2 Gm2774 Ccr5 Praf2 Ddx3x Prkx Rb1cc1 ENSMUSG00000090031 Gm38319 Stat4 Osgepl1 Mob4 Satb2
ENSMUSG00000087022 ENSMUSG00000089822 Fzd7 Fastkd2 Mdh1b Gm28818 Cyp27a1 Abcb6 Speg Stk11ip Cul3 Gm15373 Ugt1a6a Glrp1 Dusp28 Gm7967 Serpinb12 Il24 Gm37084 Etnk2 Chit1 Ppfia4 Csrp1 Gm37101 ENSMUSG00000077516
Gm29291 Acbd6 Gas5 Gm26224 Gm22357 Gm22489 Mpc2 Dcaf6 Gm18407 Gm7626 Ly9 Slamf6 Dcaf8 Gm37145 Slamf9 Or10aa3 Desi2 Gm38169 Gm38161 Utp25 Zc3h12d ENSMUSG00000111165 4930598N05Rik ENSMUSG00000097007 Aig1
Txlnb Pde7b ENSMUSG00000097739 Mir6905 Epb41l2 Hint3 Traf3ip2 Gm16364 ENSMUSG00000111131 Atg5 Gm35154 Lilrb4a Vps26a Arhgap45 Sirt6 ENSMUSG00000112110 Mir7688 Hal ENSMUSG00000090665 Gm19233 Tmem19 Kics2 Cs Rps26 Lif
Eldr Wdpcp Mdh1 Acyp2 ENSMUSG00000085090 Rars1 Gm12148 Ttc1 Maml1 Sec24a Cdkl3 Mir7671 Aloxe3 Plscr3 Cxcl16 Zmynd15 Gm12319 Aspa Dph1 Prpf8 ENSMUSG00000024205 Gosr1 Tmigd1 Ssh2 Adap2os
Slfnlnc Ppm1d Gm11496 Kat7 Gm11534 Plekhh3 Mpp3 Tmub2 ENSMUSG00000106014 ENSMUSG00000075480 Ddx42 Ccdc47 Ern1 Cep95 Ddx5 Map2k6 1700092K14Rik Rnf157 Birc5 Chmp6 ENSMUSG00000113669 Nampt Heatr5a Gm10465 Foxa1
Psma3 Fntb Arg2 Gm47748 Fos Dglucy Ndufb1 Syne3 Ppp2r5c Gm19605 Traf3 Cep170b Cdca4 Gpr132 ENSMUSG00000094787 ENSMUSG00000104452 Pfkp Gm48888 Ggps1 Trim27 ENSMUSG00000085759 Edn1 Gm34466 Fam8a1 Klhl3
Gm47418 Gm47513 Ctsl Gm28557 Zfp458 ENSMUSG00000114372 Arsb Gm47210 Gm47216 ENSMUSG00000097828 ENSMUSG00000114282 Ocln Kif2a ENSMUSG00000098836 ENSMUSG00000099323 Rpp14 Mrps16 Dnah1 Gm49217 Gm17940 Tox4 Rab2b Mir686 Gm26225 Ptk2b
Gm4606 4930432J09Rik Gm49031 Il7r ENSMUSG00000115547 Trps1 Mir1907 Gm22488 Tmem65 Tyw2 Zfp572 Gm23220 Pheta2 n-R5s41 Poldip3 Rnu12 Dennd6b Snora2b Ccnt1 Hoxc10 Itga5 Hapstr1 Ciita Clec16a Socs1
Gm49960 Etv5 St6gal1 Gm31814 Csta2 Polq Cd80 Gm15712 Tigit Gm15638 1700022E09Rik Mir155hg Dop1b Hlcs Dyrk1a Tulp4 Zfp677 Amdhd2 Mrps34 Ergic1 Kifc5b Fkbp5 Zfand3 Akap8l Angptl4
Tap2 Gm20496 Tsbp1 ENSMUSG00000082103 Trim26 Hsp90ab1 Treml4 Sh3gl1 Mir6977 Spdyaos Srsf7 Ttc39d Zfp36l2 Paip2 Gm50163 Gm41693 Sra1 Gm50397 Rbm27 Gm4013 Dcp2 ENSMUSG00000086600 Zfp608 Gm4221 Seh1l
Gm26910 Adnp2 Slc66a2 Galr1 Rpl21-ps8 Ppp6r3 Aldh3b1 Aip Clcf1 ENSMUSG00000117873 Rbm14 Gm21992 Peli3 Ppp2r5b Sf1 ENSMUSG00000079467 Fermt3 Gm50139 Zp1 Gm26183 Gm25443 Anxa1 Gm50310 Tjp2 9130016M20Rik
Kif11 ENSMUSG00000089397 Blnk Pgam1 Oga Smndc1 ENSMUSG00000117768 Echdc3 Lrrc8a ENSMUSG00000100747 Zbtb43 ENSMUSG00000082508 4930440I19Rik ENSMUSG00000081801 Clp1 Kbtbd4 Ndufs3 Cry2 Fjx1 Qser1 Vps18 Chac1 Duoxa1 Slc28a2 Slc27a2
Itpripl1 Il1a Siglec1 Cds2 AU019990 Ahcy ENSMUSG00000109877 Acss2 Slpi ENSMUSG00000093063 Nelfcd Prpf6 Snx16 Tnfsf10 Bltp1 Intu Rnf13 Lekr1 Ccnl1 Gm37305 Gm24150 Etv3l Flad1 Hax1 Gm19710
Arnt H2bc21 H2ac20 Bcas2 Rbm15 Psma5 ENSMUSG00000085102 Metap1 Gbp5 4930519L02Rik ENSMUSG00000104903 Sh3glb1 Msh4 Nbn Ripk2 Parail Casp8ap2 Aqp7 Tesk1 Tpm2 ENSMUSG00000098518 Klf4 Ptbp3 ENSMUSG00000046145 Mir491
Mysm1 ENSMUSG00000086251 Junos Gm12708 Slc1a7 Plk3 Thrap3 Trappc3 Zscan20 Bsdc1 Ptp4a2 Gm23845 Gpr3 Map3k6 Gpn2 Mir700 C1qb Epha2 Kif1b Plch2 AW011738 ENSMUSG00000105864 Abcb1b Gm5106 Rheb
Gm9924 Ift172 ENSMUSG00000106950 Zfp512 Slc4a1ap Supt7l Ywhah Med28 Tlr6 Lias Rpl9 Rbm47 Polr2b Noa1 Cxcl2 ENSMUSG00000088949 Art3 ENSMUSG00000060183 Gm2673 Mrpl1 Gtpbp6 ENSMUSG00000104576 Gm37028 ENSMUSG00000104872 Gm15747
Gm42651 Cdk2ap1 Gm32585 Ubc Gm10382 ENSMUSG00000106691 Ift22 ENSMUSG00000106478 C130050O18Rik ENSMUSG00000106899 Gm43597 ENSMUSG00000107387 Bet1 Gm4876 ENSMUSG00000098567 ENSMUSG00000098874 Ubn2 Trbv31 Osbpl3 Nt5c3 Gm4761 Usp39 Cd207 Gm44012 Snrnp27
Ccdc174 Gm44712 Gm44260 Clec4b1 Zfp384 Gapdh Arhgdib Strap Spx Caprin2 ENSMUSG00000107985 Lilra6 Clcn4 Mir5620 Zscan22 ENSMUSG00000087915 Zfp541 Ccdc9 ENSMUSG00000108807 Pou2f2 Dedd2 ENSMUSG00000108523 Gsk3a Megf8 Egln2
Plekhg2 Hnrnpl Psmd8 Yif1b Lsr Fam187b Hpn 1600014C10Rik 2310002F09Rik ENSMUSG00000074141 Dkkl1 Sphk2 Gm27252 E030018B13Rik Unc45a Btbd1 Gm15416 Thap12 ENSMUSG00000086477 Atg16l2 Nup98 Or52k2 Vps35l ENSMUSG00000108979 Lat
Ppp4c Hsd3b7 Syt8 Tssc4 Shcbp1 Irs2 Gm45592 Ank1 Tm2d2 Gsr Tlr3 Gm45542 Palld Marchf1 Tmem161a Anapc10 Abce1 Tbc1d9 ENSMUSG00000074228 Gm18001 Gm45778 Cyld Cfap20 Gins3 Cbfb
Fhod1 Slc9a5 Gm23677 1700030J22Rik Gcsh Gm26759 Rbm34 Gm45746 Gm10722 Mmp1a Mmp8 Birc3 1700012B09Rik Zfp558 Zfp317 Zfp426 ENSMUSG00000097439 Tirap Gm48129 Ubash3b Cbl Atp5mg Sidt2 Hmg20a Commd4
Gm5122 Kif23 ENSMUSG00000088743 ENSMUSG00000111232 Cd109 ENSMUSG00000103715 Ibtk Rasa2 Gm37953 Camp Cmtm6 Gm33460 Gm49427 Abhd5 Lars2 Ccr3 Plp2 Atp6ap2 Gm14636 ENSMUSG00000085314 Gm14902 Ercc6l Cysltr1 Mir361 Tmsb4x
ENSMUSG00000101059 Ddx3y Atp6v1h Snord87 Inpp4a ENSMUSG00000102676 Gm28151 Ccdc150 Fam117b Idh1 Aamp Pnkd Tmbim1 Zfp142 Bcs1l Mir6353 Psmd1 Gm15374 Gm15371 Gm38130 Ndufa10 Ankmy1 Capn10 4930440C22Rik Serpinb2
Dsel Slc35f5 Nucks1 Ppp1r12b Kif21b Gm15850 Gm24086 ENSMUSG00000097448 Rgs2 Smg7 Gm28512 Gm37052 Sele Mpzl1 Rcsd1 Uap1 Dusp12 Gm26620 Gm37030 Fcer1g Ufc1 Igsf8 Zbtb18 Gm26801 Sde2
Lbr 1700056E22Rik Mtarc2 Eprs1 ENSMUSG00000097845 Gm48614 Adgb Rab32 Fuca2 Gm20655 Nhsl1 Arfgef3 Gm32926 ENSMUSG00000110938 Gm48546 Calhm6 Prdm1 ENSMUSG00000112212 ENSMUSG00000112843 ENSMUSG00000112332 Ranbp2 Gm28447 Tysnd1 Herc4 ENSMUSG00000045391
Cabcoco1 Rrp1 Rnf126 Pip5k1c Nfic Nopchap1 Ttc41 Igf1 Tmpo Metap2 Gm34921 Thap2 Gm35696 Gm4178 Mars1 Baz2a Il23a Esyt1 Erbb3 Pla2g3 Ccdc117 Hus1 ENSMUSG00000085091 Cnrip1 Lgalsl
